GOBP_CELLULAR_RESPONSE_TO_LIPOPROTEIN_PARTICLE_STIMULUS
Mus musculus, MSigDB 2026.2.Mm, GO biological process

cellular response to lipoprotein particle stimulus

Exact source: GO:0071402

Members (42):
- Apoe (apolipoprotein E)
- Scarb1 (scavenger receptor class B, member 1)
- Cd36 (CD36 molecule)
- Abcg1 (ATP binding cassette subfamily G member 1)
- Tgfb1 (transforming growth factor, beta 1)
- Mylip (myosin regulatory light chain interacting protein)
- Socs5 (suppressor of cytokine signaling 5)
- Casr (calcium-sensing receptor)
- Apob (apolipoprotein B)
- Cd9 (CD9 antigen)
- Itgb2 (integrin beta 2)
- App (amyloid beta precursor protein)
- Npc1 (NPC intracellular cholesterol transporter 1)
- Tlr6 (toll-like receptor 6)
- Hmgcs1 (3-hydroxy-3-methylglutaryl-Coenzyme A synthase 1)
- Lpl (lipoprotein lipase)
- Ccl2 (C-C motif chemokine ligand 2)
- Tlr4 (toll-like receptor 4)
- Rxra (retinoid X receptor alpha)
- Cd81 (CD81 antigen)
- Pparg (peroxisome proliferator activated receptor gamma)
- Adam17 (a disintegrin and metallopeptidase domain 17)
- Srebf2 (sterol regulatory element binding factor 2)
- Apoa1 (apolipoprotein A-I)
- Adtrp (androgen dependent TFPI regulating protein)
- Abcg4 (ATP binding cassette subfamily G member 4)
- Mia3 (MIA SH3 domain ER export factor 3)
- Syk (spleen tyrosine kinase)
- Ldlr (low density lipoprotein receptor)
- Apoa2 (apolipoprotein A-II)
- Ces1a (carboxylesterase 1A)
- Cd68 (CD68 antigen)
- Akt1 (Akt serine/threonine kinase 1)
- Smpd3 (sphingomyelin phosphodiesterase 3, neutral)
- Fcer1g (Fc receptor, IgE, high affinity I, gamma polypeptide)
- Itgb1 (integrin beta 1 (fibronectin receptor beta))
- Cdh13 (cadherin 13)
- Trem2 (triggering receptor expressed on myeloid cells 2)
- Ces1e (carboxylesterase 1E)
- Ces1f (carboxylesterase 1F)
- Ticam1 (TIR domain containing adaptor molecule 1)
- Myd88 (myeloid differentiation primary response gene 88)
